ZNF700 (zinc finger protein 700)
Homo sapiens, ChEA3 tissue library, ovary

Content: genes co-expressed with the factor in samples of this tissue

Co-expressed genes (300):
ZNF564, ZNF443, ZNF440, ZNF627, ZNF121, ZNF136, ZNF709, ZNF441, ZNF561, ZNF625, ZNF681, ZNF433, ZNF708, ZNF44, ZNF254, ZNF43, ZNF680, ZNF432, EXOC1, SPAST, ZNF140, CTD-2666L21.1, ZMYM2, ZNF823, SUGT1,
SCAF11, ZNF107, NR1D2, RP11-488L18.4, PMS1, S100PBP, ZNF844, CASP8AP2, ZNF266, USP15, ZNF730, ZNF230, ZNF181, ZNF626, ZNF721, TIA1, ZNF559-ZNF177, ZNF480, STXBP3, N4BP2, NHLRC2, ZNF98, RNPC3, ARHGAP12, ELF2,
ZNF558, ZBTB1, ZNF253, ZNF33B, KATNBL1, PPP4R3B, ZNF33A, ZNF525, ZNF559, VCPIP1, DCUN1D1, LIN54, SAMD9, PPIP5K2, DPY19L4, ZNF845, ZNF678, PPM1A, ZNF780B, FBXL5, CTD-2192J16.17, ZNF878, ZNF329, MORC3, C5orf24,
MANEA, MAP9, RO60, AC009060.2, MAP4K3, ZNF85, DUSP19, STAM2, ZNF138, ZNF69, ORC2, C4orf33, ZNF595, KANSL1L, NDUFAF5, VN1R85P, ZNF268, EPC1, PPP1R9A, ZNF763, MAN1A2, CLEC2D, ZNF676, PARD3, CCDC66,
RETREG3, THAP6, ZNF84, HNRNPLL, ZNF682, MTERF1, ZNF808, ZNF321P, ZNF100, TRMT1L, PKN2, ZNF322, DENND1B, USP33, CCDC14, CEP57L1, XPO1, CEP95, CCSAP, ZCCHC7, TMEM106B, ZNF426, FHIP2A, CAPN7, NHS,
LSM8, KIF3A, ZNF718, MAGT1, RBM12B, ZNF846, GMFB, RIF1, SLC30A6, CAND1, ZSCAN12, SF3B1, KRIT1, ADD3, PHIP, STAG3L4, CLN5, DCLRE1A, SAMD13, BRWD1, ZNF99, PPP1R14BP2, ZNF701, OXR1, ZNF25,
THUMPD1, CEPT1, FBXL2, PAXBP1, AFTPH, RAB3GAP2, TRIM69, ETAA1, PEX13, ZNF501, ZNF736, SMARCAD1, FASTKD1, SMCHD1, DNAJC10, TMEM128, OSBPL10, CIBAR1, SLC44A1, NR2C1, PCMTD1, CD46, ZDHHC20, ZNF606, SLC35A3,
ZSCAN26, RRAGB, ZNF800, RNF19A, ZNF572, CNOT2, ZNF562, NDUFS1, ZNF451, USP17L7, ALG10B, FAM204A, SKIL, PIGF, ZNF197, ZDHHC17, ZNF285, ABCA11P, ZNF791, ZNF611, VMA21, ZNF570, FAM135A, TDRD7, SLC35A5,
DNAJB14, PHKB, ZYG11B, TRDMT1, ZNF148, CEP97, POGLUT2P1, PCNP, MIS18BP1, ZNF737, SP3, VPS50, SYNJ2BP, NDUFAF6, PDLIM1P4, ZBED8L, RP11-313J2.1, DTD2, ZBTB44, SUDS3, NECTIN3, ALG10, ZMYM1, AC069063.2, SHOC2,
MYNN, ZNF117, RP11-562I5.1, RANBP17, RICTOR, IBTK, CLASP2, LIN7C, PAIP1, GMPS, PDIK1L, RSPRY1, WDR35, INIP, ATM, RBM39, USP8, CCDC91, PUM2, ZNF91, ATRX, COP1, BIRC6, ZNF204P, ZNF429,
ARHGAP5, ZNF304, RUFY2, MMAA, GOLPH3L, DHX32, NSUN3, SACK1A, SOCS6, ZMYM6, NRSN1, SPG11, ZNF518B, CFAP418, REV1, CTDSPL2, NCKAP1, ANGEL2, ZBTB41, GDAP2, HTN3, ZNF208, ZNF420, GPR137C, SUCO,
FBXL4, OFD1, GCNT2, ZFX, ZNF430, ZNF182, FPGT, BBX, C1GALT1P1, FANCL, MATR3, MOB1A, SPC24, CTD-2245F17.3, SETX, G2E3, H2BC4, RINT1, GEN1, ZNF490, ZNF248, BTBD8, ZNF169, FCHO2, UBA3
